# regulation of gastrulation (GO:0010470)

Organism: Caenorhabditis elegans
Source: WormEnrichr library GO Biological Process AutoRIF Predicted zscore
Set type: genes predicted for the term from their co-expression with genes already linked to it

Genes (200):
cdh-4, pbrm-1, mbk-2, trr-1, tim-1, sas-1, rbm-26, srgp-1, ssl-1, let-526, pqn-59, cam-1, isw-1, unc-40, lex-1, sur-2, C32D5.10, F59E12.9, npp-3, hmp-2, dpy-28, pqn-87, arid-1, citk-1, hrpr-1,
sin-3, Y50D7A.8, attf-3, sqv-5, lat-1, dcap-2, taf-2, sftb-1, smc-4, sop-3, wnk-1, T24B8.7, mcd-1, npp-21, alg-2, ced-9, snrp-200, snf-6, egl-27, lin-13, swsn-7, pcmd-1, pig-1, apc-17, pole-1,
ppm-1.D, eel-1, gei-8, cnk-1, tol-1, Y92H12BR.7, crml-1, pqn-20, Y77E11A.7, swsn-4, smc-3, gld-4, gsox-1, par-3, hat-1, H05C05.1, F12F6.1, dhhc-8, scc-3, let-418, tam-1, lin-36, rict-1, M106.2, rbr-2,
F56C9.10, jmjd-2, tag-266, cmtr-1, inx-3, mrck-1, pop-1, pqn-65, afd-1, ZK688.5, wve-1, F41H10.3, maco-1, sax-2, egrh-3, ten-1, mes-4, unc-71, set-16, apr-1, W04A8.6, mep-1, sinh-1, lin-38, K10C3.4,
unc-84, let-711, hrpu-1, hmr-1, mig-38, mask-1, src-1, ced-4, prp-8, noca-1, fcho-1, him-1, emb-5, swsn-1, icp-1, hcp-6, cnt-2, ulp-2, par-4, gls-1, C50B6.3, spt-5, kin-4, phf-10, npp-8,
sax-7, scc-2, efn-4, athp-1, tres-1, npp-7, bet-1, hex-3, Y48G1C.8, capg-1, chd-3, fnip-2, ani-1, trcs-2, coh-1, taf-6.2, usp-48, npp-6, tsct-2, pis-1, dip-2, atm-1, mel-11, C50F2.2, glp-1,
sam-10, cyk-4, daf-18, tlk-1, dock-11, vab-1, sumv-1, B0511.12, plx-1, tmem-131, hcp-1, dpy-21, top-2, sup-17, M03C11.3, mcm-2, depd-5, cbp-1, hmp-1, pqe-1, rbc-2, scc-1, npp-10, Y53F4B.9, chd-7,
rig-4, math-33, mtm-3, citk-2, cdc-25.2, zfr-1, bltp-2, ccr-4, C06B8.7, ubr-5, npp-14, mel-28, ama-1, baz-2, gex-2, zyg-9, rga-4, let-765, spat-3, spin-4, xpo-1, ing-3, gei-4, csk-1, cip-2A
